Organism: Homo sapiens
Source: miEAA, GO Annotations indirect mature

microRNAs (77):
- hsa-miR-1207-5p
- hsa-miR-1228-3p
- hsa-miR-125a-3p
- hsa-miR-1273h-5p
- hsa-miR-1468-3p
- hsa-miR-149-3p
- hsa-miR-150-5p
- hsa-miR-19a-3p
- hsa-miR-19b-3p
- hsa-miR-2116-3p
- hsa-miR-23a-5p
- hsa-miR-23b-5p
- hsa-miR-30b-3p
- hsa-miR-3150b-3p
- hsa-miR-335-5p
- hsa-miR-3681-5p
- hsa-miR-3689a-3p
- hsa-miR-3689b-3p
- hsa-miR-3689c
- hsa-miR-3689d
- hsa-miR-3691-5p
- hsa-miR-3714
- hsa-miR-378a-5p
- hsa-miR-3934-5p
- hsa-miR-4433b-3p
- hsa-miR-4632-3p
- hsa-miR-4685-5p
- hsa-miR-4689
- hsa-miR-4698
- hsa-miR-4710
- hsa-miR-4713-5p
- hsa-miR-4722-5p
- hsa-miR-4728-5p
- hsa-miR-4736
- hsa-miR-4747-5p
- hsa-miR-4763-3p
- hsa-miR-4764-5p
- hsa-miR-4784
- hsa-miR-5196-5p
- hsa-miR-532-3p
- hsa-miR-548aj-5p
- hsa-miR-548aw
- hsa-miR-548f-5p
- hsa-miR-548g-5p
- hsa-miR-548x-5p
- hsa-miR-6134
- hsa-miR-640
- hsa-miR-6747-3p
- hsa-miR-6779-5p
- hsa-miR-6780a-5p
- hsa-miR-6785-5p
- hsa-miR-6790-3p
- hsa-miR-6799-5p
- hsa-miR-6808-5p
- hsa-miR-6815-5p
- hsa-miR-6821-3p
- hsa-miR-6837-5p
- hsa-miR-6843-3p
- hsa-miR-6848-3p
- hsa-miR-6849-5p
- hsa-miR-6851-5p
- hsa-miR-6858-5p
- hsa-miR-6865-5p
- hsa-miR-6871-5p
- hsa-miR-6879-5p
- hsa-miR-6883-5p
- hsa-miR-6886-5p
- hsa-miR-6893-5p
- hsa-miR-7106-5p
- hsa-miR-7113-5p
- hsa-miR-7150
- hsa-miR-764
- hsa-miR-765
- hsa-miR-7854-3p
- hsa-miR-873-5p
- hsa-miR-940
- hsa-miR-9500

microRNA set: trachea cartilage morphogenesis (GO:0060535)
